# ACCUUGG

Organism: Gallus gallus
Source: miEAA, miRBase Seed family mature

microRNAs (1):
gga-miR-6678-3p
